# positive regulation of mitotic cell cycle

Organism: Homo sapiens
Source: Harmonizome dataset GO Biological Process Annotations 2023
Set type: biological process
Association: gene-biological process associations from curated gene annotations
Measurement: association by literature curation

Any process that activates or increases the rate or extent of progression through the mitotic cell cycle. (Gene Ontology, GO_0045931)

Genes (28):
- APP (amyloid beta precursor protein)
- ASNS (asparagine synthetase (glutamine-hydrolyzing))
- AURKA (aurora kinase A)
- CCDC57 (coiled-coil domain containing 57)
- CCNB1 (cyclin B1)
- CDC25B (cell division cycle 25B)
- CUL3 (cullin 3)
- DUSP3 (dual specificity phosphatase 3)
- EIF4E (eukaryotic translation initiation factor 4E)
- EIF4EBP1 (eukaryotic translation initiation factor 4E binding protein 1)
- FOXA1 (forkhead box A1)
- HES1 (hes family bHLH transcription factor 1)
- HSF1 (heat shock transcription factor 1)
- KLHL18 (kelch like family member 18)
- LGMN (legumain)
- MDM2 (MDM2 proto-oncogene)
- MEIS2 (Meis homeobox 2)
- NKX3-1 (NK3 homeobox 1)
- PKN2 (protein kinase N2)
- PPP1R10 (protein phosphatase 1 regulatory subunit 10)
- PRKCA (protein kinase C alpha)
- RPS6KB1 (ribosomal protein S6 kinase B1)
- SMOC2 (SPARC related modular calcium binding 2)
- SPHK1 (sphingosine kinase 1)
- TAL1 (TAL bHLH transcription factor 1, erythroid differentiation factor)
- TTL (tubulin tyrosine ligase)
- USP2 (ubiquitin specific peptidase 2)
- USP22 (ubiquitin specific peptidase 22)

Link: http://amigo.geneontology.org/amigo/term/GO_0045931
